trachea cartilage development (GO:0060534)
Mus musculus, miEAA, GO Annotations indirect mature

microRNAs (17):
- mmu-miR-466k
- mmu-miR-466d-5p
- mmu-miR-653-5p
- mmu-miR-343
- mmu-miR-466l-5p
- mmu-miR-124-3p
- mmu-miR-3473c
- mmu-miR-125b-1-3p
- mmu-miR-202-5p
- mmu-miR-133a-3p
- mmu-miR-1a-3p
- mmu-miR-712-5p
- mmu-miR-202-3p
- mmu-miR-145a-5p
- mmu-miR-150-5p
- mmu-miR-466i-5p
- mmu-miR-124-5p
